positive regulation of double-strand break repair via nonhomologous end joining
Macaca mulatta, Gene Ontology annotations

Any process that activates or increases the frequency, rate or extent of double-strand break repair via nonhomologous end joining.

Identifier: GO:2001034
Synonyms: positive regulation of NHEJ
Parent terms: is a positive regulation of double-strand break repair; is a regulation of double-strand break repair via nonhomologous end joining
Regulates: positively regulates double-strand break repair via nonhomologous end joining
Aspect: biological process
Evidence codes: IBA biological aspect of ancestor; IEA electronic annotation

Genes annotated directly (2):
- SHLD1 (shieldin complex subunit 1): involved in, IBA; IEA
- LOC114678803: involved in, IBA; IEA

Genes annotated directly: involved in, IEA (11):
KMT5B, SMCHD1, RIF1, PRKDC, MAD2L2, KMT5C, CYREN, WRAP53, SETMAR, PNKP, PARP3
